Organism: Homo sapiens
Source: Rat Genome Database disease ontology annotations
Evidence codes: EXP inferred from experiment; IAGP association of genotype and phenotype

Genes annotated directly (12):
- IL1A (interleukin 1 alpha): EXP from CTD PMID:7979221
- IL1B (interleukin 1 beta): EXP from CTD PMID:7979221
- MT-CYB (mitochondrially encoded cytochrome b): IAGP from ClinVar PMID:25741868
- MT-TF (mitochondrially encoded tRNA phenylalanine): EXP from CTD; IAGP from ClinVar PMID:15184630
- MT-TH (mitochondrially encoded tRNA histidine): EXP from CTD
- MT-TI (mitochondrially encoded tRNA isoleucine): EXP from CTD
- MT-TK (mitochondrially encoded tRNA lysine): EXP from CTD; IAGP from ClinVar PMID:12784281; IAGP from ClinVar PMID:1361099; 2 more
- MT-TL1 (mitochondrially encoded tRNA leucine 1 (UUA/G)): EXP from CTD; IAGP from ClinVar PMID:10660592; IAGP from ClinVar PMID:10799437; 1 more
- MT-TP (mitochondrially encoded tRNA proline): EXP from CTD; IAGP from ClinVar PMID:19273760
- MT-TR (mitochondrially encoded tRNA arginine): IAGP from ClinVar PMID:25741868
- MT-TS1 (mitochondrially encoded tRNA serine 1 (UCN)): EXP from CTD; IAGP from ClinVar PMID:10094190
- MT-TS2 (mitochondrially encoded tRNA serine 2 (AGU/C)): EXP from CTD

Disease: MERRF Syndrome
A mitochondrial encephalomyopathy characterized clinically by a mixed seizure disorder, myoclonus, progressive ataxia, spasticity, and a mild myopathy. Dysarthria, optic atrophy, growth retardation, deafness, and dementia may also occur. This condition tends to present in childhood and to be transmitted via maternal lineage. Muscle biopsies reveal ragged-red fibers and respiratory chain enzymatic defects. (From Adams et al., Principles of Neurology, 6th ed, p986)
Identifier: DOID:310
Synonyms: Fukuhara Disease; Fukuhara Syndrome; Merff Syndrome; MERRF; Myoclonic Epilepsy and Ragged Red Fibers; Myoclonic Epilepsy Associated with Ragged Red Fibers
Parent terms: is a syndrome; is a mitochondrial encephalomyopathy; is a progressive myoclonus epilepsy; is a Metabolic Brain Diseases, Inborn
Child terms with annotated genes: MERRF/MELAS Overlap Syndrome (4)
